# SREBP signaling

Organism: Homo sapiens
Source: Enrichr library BioPlanet 2019
Set type: genes taking part in a curated pathway
Resource: https://tripod.nih.gov/bioplanet/

Genes (24):
SREBF1, SCAP, KPNB1, SEC24D, SAR1B, NFYA, INSIG2, SEC31B, SEC23A, SP1, SEC13, YY1, CREB1, SREBF2, SAR1A, MBTPS1, MBTPS2, SEC24B, SEC24A, SEC24C, INS, SEC31A, INSIG1, SEC23B
